# midbody abscission

Organism: Homo sapiens
Source: miEAA, miRPathDB GO Biological process mature

microRNAs (3):
- hsa-miR-15a-5p
- hsa-miR-15b-5p
- hsa-miR-195-5p
